arachidonate epoxygenase activity
Rattus norvegicus, Gene Ontology annotations

Catalysis of an NADPH- and oxygen-dependent reaction that converts arachidonic acid to a cis-epoxyeicosatrienoic acid.

Identifier: GO:0008392
Synonyms: arachidonic acid epoxygenase activity
Parent terms: is a arachidonate monooxygenase activity
Child terms with annotated genes: arachidonate 14,15-epoxygenase activity (10); arachidonate 11,12-epoxygenase activity (8); arachidonate 5,6-epoxygenase activity (1); arachidonate 8,9-epoxygenase activity (4)
Aspect: molecular function
Evidence codes: IBA biological aspect of ancestor; IDA direct assay; IEA electronic annotation; ISO sequence orthology

Genes annotated directly (6):
- Cyp2b12 (cytochrome P450, family 2, subfamily b, polypeptide 12): enables, IDA PMID:9535921; IBA
- Cyp2c23 (cytochrome P450, family 2, subfamily c, polypeptide 23): enables, IDA PMID:14742258; IDA PMID:8514789
- Cyp2c24 (cytochrome P450, family 2, subfamily c, polypeptide 24): enables, ISO
- Cyp2c55 (cytochrome P450, family 2, subfamily c, polypeptide 55): enables, ISO
- Cyp2j3 (cytochrome P450, family 2, subfamily j, polypeptide 3): enables, IEA
- Cyp2j4 (cytochrome P450, family 2, subfamily j, polypeptide 4): enables, ISO

Genes annotated directly: enables, IBA (15):
Cyp2g1, Cyp2a1, Cyp2b21, Cyp2s1, Cyp2e1, Cyp2b14, Cyp2b3, Cyp2b15, Cyp2t1, Cyp2b1, Cyp2b2, Cyp2a2, Cyp2a3, LOC103691092, Cyp2f4

Further genes annotated to more specific terms (9):
Cyp2c6, Cyp1a1, Cyp1b1, Cyp4a2l1, Cyp2c6v1l1, Cyp2c11, LOC134485234, Cyp4a2, Cyp1a2
